Organism: Rattus norvegicus
Source: Rat Genome Database disease ontology annotations
Evidence codes: EXP inferred from experiment; IAGP association of genotype and phenotype; IDA direct assay; IEP expression pattern; IMP mutant phenotype; ISO sequence orthology

Genes annotated directly (452):
- Aass (aminoadipate-semialdehyde synthase): ISO from CTD PMID:25231249
- Abcb11: severity, ISO PMID:27293027
- Abcb1a: ISO from CTD PMID:20623750; ISO from CTD PMID:26134275 | severity, ISO PMID:26134275 | susceptibility, ISO PMID:27296832
- Abcb1b: ISO from CTD PMID:27193730
- Abcc1: ISO from CTD PMID:18466103
- Abcc2: ISO from CTD PMID:18381794; ISO PMID:25196354 | susceptibility, ISO PMID:17241877
- Abi1: ISO from CTD PMID:25231249
- Ace: IEP PMID:25143335
- Acox3: ISO from CTD PMID:25231249
- Acsl1: ISO from CTD PMID:25231249
- Actb: IEP PMID:22563491; ISO from CTD PMID:25231249
- Actn4: ISO from CTD PMID:25231249
- Actr3: ISO from CTD PMID:25231249
- Ada: IEP PMID:21161045
- Adam8 (ADAM metallopeptidase domain 8): ISO from CTD PMID:24646716
- Adipoq: ISO from CTD PMID:20709802
- Adipor2: severity, IEP PMID:23838384
- Adora2b: ISO from CTD PMID:35292334
- Agt (angiotensinogen): ISO from CTD PMID:29499335
- Ahr: IEP PMID:28959666; ISO from CTD PMID:21890736
- Aifm1: ISO from CTD PMID:25743375
- Ak4: IEP PMID:16538043
- Akr1a1 (aldo-keto reductase family 1 member A1): ISO PMID:29763686; ISO from CTD PMID:32805337
- Alb: ISO from CTD PMID:18779383 | treatment, ISO PMID:27567545
- Aldh1l2: ISO from CTD PMID:25231249
- Aldh2: IEP PMID:21138988 | severity, ISO PMID:30121625 | susceptibility, ISO PMID:24492981
- Aldh9a1: ISO from CTD PMID:25231249
- Aldob: ISO from CTD PMID:16115720
- Ambp: ISO from CTD PMID:18779383
- Anxa2: ISO from CTD PMID:25226513
- Anxa6: ISO from CTD PMID:25231249
- Apoa1: ISO from CTD PMID:16099942
- Apoe: ISO from CTD PMID:16099942
- Apoh: IEP PMID:23288050; ISO from CTD PMID:16099942
- Arg1: ISO from CTD PMID:22872058
- Arnt: ISO from CTD PMID:20935161
- Atg5: ISO from CTD PMID:22491424
- Atg7: ISO from CTD PMID:40578406
- Atoh8: ISO from CTD PMID:25226513
- Atp6v1d: ISO from CTD PMID:25226513
- Avp: ISO PMID:28462386
- Bad: treatment, IDA PMID:25447754
- Bax: ISO from CTD PMID:17906064
- Bdh1: ISO from CTD PMID:25226513
- Bdkrb2: ISO from CTD PMID:30685357
- Blvrb: ISO from CTD PMID:25231249
- Bmal1: ISO from CTD PMID:36602574
- Bpnt1: ISO from CTD PMID:25231249
- Brd4: ISO from CTD PMID:25231249
- Btd (biotinidase): ISO from CTD PMID:15469856
- C3: ISO from CTD PMID:16099942
- Ca3: ISO from CTD PMID:25231249
- Cabp1: IEP PMID:21138988
- Cadps2: ISO from CTD PMID:26881866
- Canx: ISO from CTD PMID:25231249
- Cap1: ISO from CTD PMID:25231249
- Casp3: treatment, IEP PMID:30926569
- Casp8: treatment, IEP PMID:25447754; IEP PMID:30926569
- Casp9: treatment, IEP PMID:30926569
- Cast: IEP PMID:16871587
- Cat: IEP PMID:21138988; ISO from CTD PMID:20623750
- Ccdc80: ISO from CTD PMID:25226513
- Ccl2: ISO from CTD PMID:20623750 | treatment, ISO PMID:21813474; ISO PMID:30663942
- Ccr2: ISO from CTD PMID:20623750
- Ccr5: susceptibility, ISO PMID:24770590
- Cct3: ISO from CTD PMID:25231249
- Cct5: ISO from CTD PMID:25231249
- Cdc25b: ISO from CTD PMID:25226513
- Cds1: ISO from CTD PMID:25226513
- Cela1 (chymotrypsin like elastase 1): ISO from CTD PMID:25226513
- Cfap20: ISO from CTD PMID:25231249
- Cfh: ISO from CTD PMID:25231249
- Chrm3: ISO from CTD PMID:20197374
- Ckb: ISO from CTD PMID:25231249
- Clu: ISO from CTD PMID:20623750
- Col14a1: ISO from CTD PMID:25226513
- Col3a1: ISO from CTD PMID:16679477
- Comt: IEP PMID:21138988
- Coq9: ISO from CTD PMID:25231249
- Cp: ISO from CTD PMID:25226513
- Cpb2: IEP PMID:19386599
- Cps1: ISO from CTD PMID:25231249
- Cpt1a: IEP PMID:28959666
- Crp: ISO from CTD PMID:25231249
- Csf3: ISO from CTD PMID:20005281
- Ctnnb1: ISO from CTD PMID:19679878
- Ctse: ISO from CTD PMID:25226513
- Cxcl1 (C-X-C motif chemokine ligand 1): ISO from CTD PMID:16118408
- Cxcl10 (C-X-C motif chemokine ligand 10): ISO from CTD PMID:11739529
- Cxcl14: ISO from CTD PMID:38614205
- Cxcl3: ISO from CTD PMID:16118408
- Cyp1a1: ISO from CTD PMID:33814510
- Cyp1a2: ISO from CTD PMID:28762043
- Cyp1b1: ISO from CTD PMID:33814510
- Cyp27b1 (cytochrome P450, family 27, subfamily b, polypeptide 1): ISO PMID:26476181
- Cyp2b3: ISO from CTD PMID:28762043
- Cyp2c11: EXP from CTD PMID:25226513
- Cyp2c6: ISO from CTD PMID:12963435
- Cyp2d4: ISO PMID:27490558
- Cyp2e1: IEP PMID:27324775; ISO from CTD PMID:12668988; ISO PMID:25681370; 2 more | treatment, IEP PMID:27960551
- Cyp3a2: ISO from CTD PMID:28762043
- Cyp3a23-3a1: EXP from CTD PMID:20623750
- Cyp4a3: EXP from CTD PMID:25231249
- Cyp8b1: ISO from CTD PMID:25448281
- Dbt: ISO from CTD PMID:25231249
- Ddb1: ISO from CTD PMID:25231249
- Dgat2: ISO from CTD PMID:17984051
- Dhfr: ISO from CTD PMID:19648163
- Dhrs7: ISO from CTD PMID:25226513
- Dlat: ISO from CTD PMID:25231249
- Dnajb9: ISO from CTD PMID:26881866
- Dnajc12: ISO from CTD PMID:26881866
- Dsc2 (desmocollin 2): ISO from CTD PMID:25226513
- E2f1: ISO from CTD PMID:30515189
- Echdc1 (ethylmalonyl-CoA decarboxylase 1): ISO from CTD PMID:25226513
- Echs1 (enoyl-CoA hydratase, short chain 1): ISO from CTD PMID:25231249
- Edem1: ISO from CTD PMID:25226513
- Eif2ak1: ISO from CTD PMID:25411909
- Eif4ebp2: ISO from CTD PMID:25231249
- Endog: IEP PMID:22509279
- Eng: IEP PMID:21146604
- Eno1 (enolase 1): ISO from CTD PMID:16099942
- Enpp2: IEP PMID:17850827
- Ephx1: ISO from CTD PMID:25226513
- Erlec1: ISO from CTD PMID:26881866
- Ern1: ISO from CTD PMID:30538632
- F13a1: ISO PMID:22019897
- F2rl3: ISO from CTD PMID:20974703
- F3: ISO from CTD PMID:22407844
- Fadd: treatment, IEP PMID:25447754; IEP PMID:26062544
- Fads1: ISO from CTD PMID:25226513
- Fads2: ISO from CTD PMID:25226513
- Fas: IEP PMID:16831245
- Fasn: ISO from CTD PMID:25226513
- Fcmr: ISO from CTD PMID:25226513
- Fga: ISO from CTD PMID:20974703
- Fgf21: severity, IEP PMID:29883717
- Flt1: ISO from CTD PMID:21135413
- Fmo3: ISO from CTD PMID:24973094
- Ftl1 (ferritin light chain 1): ISO from CTD PMID:25231249
- G6pc1: ISO PMID:28189721
- G6pd: treatment, IEP PMID:21864513
- Gadd45a: ISO from CTD PMID:20623750
- Ganab: ISO from CTD PMID:25231249
- Gc: ISO from CTD PMID:16099942
- Gclc: IMP PMID:17573345; ISO from CTD PMID:19481141
- Gclm: ISO from CTD PMID:25231249
- Gda: ISO from CTD PMID:25231249
- Gdi1: ISO from CTD PMID:25231249
- Gfer: treatment, IDA PMID:15968720; ISO PMID:22033404
- Ggh (gamma-glutamyl hydrolase): ISO from CTD PMID:21219404
- Ggt1: IEP PMID:10934156
- Ghrl: ISO from CTD PMID:34151639
- Glud1: ISO from CTD PMID:33483742
- Got1: ISO from CTD PMID:25226513
- Gpd1 (glycerol-3-phosphate dehydrogenase 1): ISO from CTD PMID:25231249
- Gpt: IEP PMID:19085960; ISO from CTD PMID:145039; ISO PMID:19085960 | treatment, IEP PMID:21772750; IEP PMID:27293452; ISO PMID:28487901
- Gpt2 (glutamic--pyruvic transaminase 2): IEP PMID:19085960; ISO PMID:19085960
- Grk4: ISO from CTD PMID:25231249
- Gsn: ISO from CTD PMID:16099942
- Gsr: IEP PMID:23554813; ISO from CTD PMID:25226513 | treatment, IEP PMID:24154663
- Gsta1: ISO from CTD PMID:28412881
- Gsta4: ISO from CTD PMID:25231249
- Gstm1: IEP PMID:21138988; ISO from CTD PMID:17465707; ISO PMID:25501156; 1 more
- Gstm2: ISO from CTD PMID:20623750
- Gstm4: ISO from CTD PMID:25226513
- Gstm5: ISO from CTD PMID:25743375
- Gsto1: ISO from CTD PMID:25231249
- Gstp1: ISO from CTD PMID:20623750
- Gstt1: ISO from CTD PMID:18397238
- H19: ISO from CTD PMID:30515189
- H2ax: treatment, IDA PMID:23265463
- Hacl1: ISO from CTD PMID:26881866
- Hadha: ISO from CTD PMID:25226513
- Hamp: IEP PMID:24373749
- Hao2: ISO from CTD PMID:25226513
- Havcr1 (hepatitis A virus cellular receptor 1): ISO from CTD PMID:20623750
- Hba-a1: ISO from CTD PMID:25226513
- Hbb-b1 (hemoglobin, beta adult major chain): ISO PMID:34350479
- Hmgb1: ISO from CTD PMID:19783637 | treatment, IEP PMID:29091898
- Hmox1: ISO from CTD PMID:18227147 | treatment, IEP PMID:22886620; IEP PMID:29091898
- Hpd: ISO from CTD PMID:16099942
- Hprt1: ISO from CTD PMID:25231249
- Hpx: ISO from CTD PMID:16099942
- Hrh2: ISO from CTD PMID:22926047
- Hspa5: ISO from CTD PMID:25231249
- Hspa8: IEP PMID:12376827
- Icam1: treatment, IEP PMID:29091898
- Idh2: severity, ISO PMID:31121248
- Ido2: ISO from CTD PMID:32289347
- Ifng: ISO from CTD PMID:12153990; ISO PMID:30013034
- Igf1: ISO from CTD PMID:23639586
- Il11: ISO from CTD PMID:11421492
- Il12b: ISO from CTD PMID:36520315
- Il17a: ISO from CTD PMID:19633216
- Il18: ISO from CTD PMID:19164858
- Il1a: ISO from CTD PMID:8218930
- Il1b: IDA PMID:23102243; ISO from CTD PMID:19164858 | treatment, IEP PMID:29091898; IEP PMID:29278859; IEP PMID:31342809; 1 more
- Il1r2: ISO from CTD PMID:17984051
- Il22: ISO from CTD PMID:15122762
- Il4: ISO from CTD PMID:21094227
- Il6: ISO from CTD PMID:15763341 | treatment, IEP PMID:29091898; IEP PMID:30926569
- Immt: ISO from CTD PMID:25231249
- Irak1: ISO from CTD PMID:25231249
- Itpr1: ISO from CTD PMID:25226513
- Jund: ISO from CTD PMID:30515189
- Keap1: ISO PMID:18417483
- Kitlg: ISO from CTD PMID:12594235
- Kng1: ISO from CTD PMID:20362651
- Krt18: ISO PMID:17340120; ISO from CTD PMID:19783637
- Krt8: ISO from CTD PMID:25231249
- Lap3: ISO from CTD PMID:25231249
- Lbp: ISO from CTD PMID:25226513
- Lcat: IEP PMID:28959666
- Lcn2 (lipocalin 2): ISO from CTD PMID:20362651
- Ldlr: ISO from CTD PMID:36108984
- Lgals3: ISO from CTD PMID:22461450
- Lipc: IEP PMID:28959666
- Lpl: treatment, IEP PMID:27071702
- Lrat: ISO from CTD PMID:25226513
- Ltb4r: ISO from CTD PMID:28487374
- Ltf: ISO from CTD PMID:16141546
- Map1lc3b: ISO from CTD PMID:25226513
- Map3k5: ISO from CTD PMID:18700144
- Mat1a: ISO from CTD PMID:25231249
- Mccc1: ISO from CTD PMID:25231249
- Mdh1: ISO from CTD PMID:16099942
- Me1: ISO from CTD PMID:25231249
- Med1: ISO from CTD PMID:16109766
- Mir100: ISO from CTD PMID:28545106
- Mir103a1 (microRNA 103a-1): ISO from CTD PMID:22363424
- Mir106b: IDA PMID:29554950; IEP PMID:29554950
- Mir107: ISO from CTD PMID:25359176
- Mir10a: ISO from CTD PMID:22363424
- Mir10b (microRNA 10b): ISO from CTD PMID:22363424
- Mir122: ISO from CTD PMID:22045675
- Mir1249: ISO from CTD PMID:28545106
- Mir125b1: ISO from CTD PMID:28545106
- Mir125b2 (microRNA 125b-2): ISO from CTD PMID:28545106
- Mir1306: ISO from CTD PMID:28545106
- Mir130a: ISO from CTD PMID:25359176
- Mir130b: ISO from CTD PMID:28545106
- Mir132: ISO from CTD PMID:22363424
- Mir141: ISO from CTD PMID:22363424
- Mir142: ISO from CTD PMID:28545106
- Mir143: ISO from CTD PMID:30125006
- Mir148a: ISO from CTD PMID:25359176
- Mir150: ISO from CTD PMID:28545106
- Mir151b: ISO from CTD PMID:28545106
- Mir152 (microRNA 152): ISO from CTD PMID:28545106
- Mir155: ISO PMID:26867493; ISO PMID:29420849 | treatment, ISO PMID:27673475
- Mir17: ISO from CTD PMID:28545106
- Mir181c (microRNA 181c): ISO from CTD PMID:22363424
- Mir188: ISO from CTD PMID:28545106
- Mir18a: ISO from CTD PMID:28545106
- Mir191: ISO from CTD PMID:28545106
- Mir192: ISO from CTD PMID:22045675
- Mir193a: ISO from CTD PMID:28545106
- Mir193b: ISO from CTD PMID:28545106
- Mir194-1: ISO from CTD PMID:28844483
- Mir19a: ISO from CTD PMID:22363424
- Mir1a-1: ISO from CTD PMID:30125006
- Mir200c: ISO from CTD PMID:22363424
- Mir203: ISO from CTD PMID:32659284
- Mir21: ISO from CTD PMID:28545106
- Mir210 (microRNA 210): ISO from CTD PMID:28545106
- Mir217: ISO from CTD PMID:22363424
- Mir22: ISO from CTD PMID:25359176
- Mir221: ISO from CTD PMID:28545106
- Mir222: ISO from CTD PMID:28545106
- Mir223: ISO PMID:28646120
- Mir23a: ISO from CTD PMID:28545106
- Mir23b: ISO from CTD PMID:28545106
- Mir27b: ISO from CTD PMID:25359176
- Mir29b2: ISO from CTD PMID:22363424
- Mir301a: ISO from CTD PMID:28545106
- Mir30a: ISO from CTD PMID:22363424
- Mir30b: ISO from CTD PMID:28545106
- Mir30c1: ISO from CTD PMID:22363424
- Mir320a: ISO from CTD PMID:28545106
- Mir328: ISO from CTD PMID:28545106
- Mir337: ISO from CTD PMID:22363424
- Mir342: ISO from CTD PMID:28545106
- Mir345: ISO from CTD PMID:28545106
- Mir34a: ISO from CTD PMID:28545106
- Mir34c: ISO from CTD PMID:22363424
- Mir361: ISO from CTD PMID:28545106
- Mir410: ISO from CTD PMID:22363424
- Mir423: ISO from CTD PMID:28545106
- Mir455: ISO from CTD PMID:28545106
- Mir484: ISO from CTD PMID:28545106
- Mir497: ISO from CTD PMID:28545106
- Mir499a (microRNA 499a): ISO from CTD PMID:28545106
- Mir503: ISO from CTD PMID:22363424
- Mir532: ISO from CTD PMID:28545106
- Mir592: ISO from CTD PMID:22363424
- Mir764: ISO from CTD PMID:22363424
- Mir877: ISO from CTD PMID:27713024
- Mir93: ISO from CTD PMID:28545106
- Mir99a: ISO from CTD PMID:28545106
- Mirlet7b: ISO from CTD PMID:28545106
- Mirlet7c-1: ISO from CTD PMID:28545106
- Mirlet7d: ISO from CTD PMID:28545106
- Mirlet7g (microRNA let-7g): ISO from CTD PMID:28545106
- Mirlet7i: ISO from CTD PMID:28545106
- Mmp2: ISO from CTD PMID:15763341
- Mmp9: ISO from CTD PMID:22507835
- Mst1: ISO from CTD PMID:25231249
- Mst1r: ISO from CTD PMID:22575169
- mt-Nd6: IEP PMID:20130021
- Mthfr: ISO from CTD PMID:18551038 | treatment, ISO PMID:30545275
- Mtpn: ISO from CTD PMID:25231249
- Mug2: ISO from CTD PMID:16099942
- Myd88: ameliorates, ISO PMID:17615358
- Nat2: ISO from CTD PMID:11915035 | treatment, ISO PMID:18023090
- Ndufs3: ISO from CTD PMID:25231249
- Nfatc4: ISO from CTD PMID:34192554
- Nfe2l2 (NFE2 like bZIP transcription factor 2): ISO PMID:18417483; ISO from CTD PMID:22491424 | treatment, IEP PMID:29091898; IEP PMID:31889292; IEP PMID:31972209; 2 more
- Nfkb1: susceptibility, ISO PMID:31490979 | treatment, IEP PMID:29091898
- Nfxl1: ISO from CTD PMID:26881866
- Nme2: ISO from CTD PMID:25231249
- Notch1: ISO from CTD PMID:30394310
- Nox4 (NADPH oxidase 4): ISO from CTD PMID:25226513
- Nqo1: treatment, IDA PMID:28522909; IEP PMID:29091898; ISO PMID:28472605
- Nr0b2: ISO from CTD PMID:29943110
- Nr1d1: treatment, ISO PMID:24497272
- Nr1h3: ISO from CTD PMID:17256725
- Nr1h4: IEP PMID:28827769; ISO from CTD PMID:12875239 | severity, IEP PMID:30068870; ISO PMID:22711662 | treatment, IEP PMID:29091898; ISO PMID:20573685
- Nr1i2: ISO from CTD PMID:19797606 | susceptibility, ISO PMID:31490979
- Nr1i3: ISO from CTD PMID:14742670
- Nr2f2: ISO from CTD PMID:25231249
- Nr5a2: ISO from CTD PMID:29515023
- Nrep: ISO from CTD PMID:25226513
- Ntn1 (netrin 1): ISO from CTD PMID:35292334
- Nus1: ISO from CTD PMID:33812996
- Obp3: EXP from CTD PMID:25226513
- Ociad1: ISO from CTD PMID:25231249
- Ogdh: ISO from CTD PMID:25231249
- Olr59: EXP from CTD PMID:25226513
- P4hb (prolyl 4-hydroxylase subunit beta): ISO from CTD PMID:25231249
- Pah: ISO from CTD PMID:25231249
- Pan2: ISO from CTD PMID:26881866
- Panx1: ISO from CTD PMID:29246445
- Park7: ISO from CTD PMID:25231249
- Pc: ISO from CTD PMID:25231249
- Pcolce: ISO from CTD PMID:25226513
- Pcyt1a: ISO from CTD PMID:25226513
- Pdk4: ISO from CTD PMID:21182459
- Pdlim5: ISO from CTD PMID:25231249
- Pex11a: ISO from CTD PMID:25226513
- Pgm1: ISO from CTD PMID:25231249
- Plat: ISO from CTD PMID:22507835
- Plg: ISO from CTD PMID:22507835
- Pls3 (plastin 3): ISO from CTD PMID:25231249
- Pnp (purine nucleoside phosphorylase): ISO from CTD PMID:16099942
- Pnrc1 (proline-rich nuclear receptor coactivator 1): ISO from CTD PMID:25231249
- Polg: ISO from CTD PMID:18208989 | susceptibility, IAGP PMID:25065347
- Polr2g: ISO from CTD PMID:25231249
- Pon1: ISO from CTD PMID:16099942
- Ppara: ISO PMID:21262334; ISO from CTD PMID:24385052
- Pparg: ISO PMID:26599535
- Pptc7: ISO from CTD PMID:25226513
- Prkaa1: treatment, IEP PMID:29091898
- Prkcd: ISO from CTD PMID:30393195
- Prkdc (protein kinase, DNA-activated, catalytic subunit): ISO from CTD PMID:21224054
- Ptf1a: ISO from CTD PMID:21182459
- Ptges2: ISO from CTD PMID:31444509
- Ptgs2: ISO from CTD PMID:11743745 | treatment, IEP PMID:29091898
- Pum1: ISO from CTD PMID:25231249
- Pygl: IEP PMID:25336395; ISO from CTD PMID:25231249
- Rasa1 (RAS p21 protein activator 1): ISO from CTD PMID:25231249
- Rbp1: ISO from CTD PMID:16099942
- Rdh13: ISO from CTD PMID:27865848
- Reep5: ISO from CTD PMID:26881866
- Rgn: ISO from CTD PMID:25226513
- Ripk3: ISO from CTD PMID:26769846; ISO PMID:28205631
- RT1-Ba: susceptibility, ISO PMID:12359646; ISO PMID:20639878
- RT1-Bb: ISO from CTD PMID:21570397; ISO PMID:26959717 | susceptibility, ISO PMID:25250564
- RT1-CE16: ISO from CTD PMID:21570397
- RT1-Db1: ISO from CTD PMID:21570397
- S100a11: ISO from CTD PMID:25226513
- Scarb1: IEP PMID:28959666
- Selenbp1: ISO from CTD PMID:20623750
- Sema3a: ISO from CTD PMID:33290778
- Sema4a: ISO from CTD PMID:33290778
- Senp2: ISO from CTD PMID:29535048
- Serpina1: IEP PMID:11140575 | susceptibility, ISO PMID:20170533
- Serpina6: ISO from CTD PMID:25226513
- Serpine1: treatment, ISO PMID:23183238
- Serping1: ISO from CTD PMID:25226513
- Sesn2: ISO from CTD PMID:28209544
- Sgf29: ISO from CTD PMID:25226513
- Shc1: ISO from CTD PMID:25231249
- Slc10a1: IEP PMID:28827769
- Slc10a7: ISO from CTD PMID:26881866
- Slc13a4: ISO from CTD PMID:25226513
- Slc22a30: ISO from CTD PMID:25226513
- Slc22a8 (solute carrier family 22 member 8): ISO from CTD PMID:25226513
- Slc25a29: ISO from CTD PMID:25226513
- Slc7a5: treatment, IEP PMID:9200186
- Slco1b2: ISO from CTD PMID:32259555
- Slpi: ISO from CTD PMID:17984051
- Snx18: ISO from CTD PMID:17984051
- Sod1: ISO from CTD PMID:20623750
- Sod2: ISO from CTD PMID:25226513 | severity, IMP PMID:19647030 | susceptibility, ISO PMID:19332662; ISO PMID:20578157 | treatment, ISO PMID:27019981
- Sod3: ISO from CTD PMID:11529661
- Sord: ISO from CTD PMID:12763371
- Sorl1: ISO from CTD PMID:26881866
- Spin2a: ISO from CTD PMID:16099942
- Spp1: ISO from CTD PMID:20623750
- Srp72: ISO from CTD PMID:26881866
- Stat3: ISO from CTD PMID:38460807
- Stat4: ISO PMID:23876342 | severity, ISO PMID:24731448
- Sting1: ISO from CTD PMID:36520315
- Sult1c3: ISO from CTD PMID:25226513
- Sult1e1: ISO from CTD PMID:25226513
- Sult2b1: ISO from CTD PMID:27052460
- Suox: ISO from CTD PMID:25231249
- Tagln2: ISO from CTD PMID:25226513
- Taldo1: ISO from CTD PMID:19436114
- Tbxa2r: ISO from CTD PMID:22206755
- Tctn1: ISO from CTD PMID:17984051
- Tf: ISO from CTD PMID:16099942
- Tgfb1: treatment, ISO PMID:27516150
- Tgfbr1: ISO from CTD PMID:28560358
- Thbs1: ISO from CTD PMID:35357534
- Thpol1: ISO from CTD PMID:33122006
- Tlr4: disease progression, IEP PMID:17504260
- Tlr5: ISO from CTD PMID:30508503
- Tlr9: severity, ISO PMID:26457748 | treatment, ISO PMID:19164858; ISO PMID:23509352
- Tmed7: ISO from CTD PMID:26881866
- Tmem117: ISO from CTD PMID:26881866
- Tmem164: ISO from CTD PMID:25226513
- Tmem38b (transmembrane protein 38B): ISO from CTD PMID:25226513
- Tnf: IEP PMID:11124822; IEP PMID:17070847; ISO from CTD PMID:17709330 | severity, ISO PMID:10801288 | treatment, IDA PMID:15830285; IEP PMID:29091898; IEP PMID:30926569; 5 more
- Tp53: ISO from CTD PMID:40480416
- Trpm2: ISO PMID:24569808
- Ttr: ISO from CTD PMID:16099942
- Tuba1a: ISO from CTD PMID:25231249
- Tubb4b (tubulin, beta 4B class IVb): ISO from CTD PMID:25231249
- Uba5: ISO from CTD PMID:26881866
- Ugt1a1: susceptibility, ISO PMID:28900877
- Ugt1a9: ISO from CTD PMID:20623750
- Unc93b1: ISO from CTD PMID:25226513
- Usp5: ISO from CTD PMID:25231249
- Vegfa: ISO from CTD PMID:25231249 | treatment, ISO PMID:17784864
- Vim: ISO from CTD PMID:25226513
- Vwf: IEP PMID:7531171; ISO from CTD PMID:28527913
- Wasl: ISO from CTD PMID:25226513
- Xrcc1: susceptibility, ISO PMID:21737425
- Xylb: ISO from CTD PMID:25231249
- Zdhhc23: ISO from CTD PMID:25226513

Shown not to apply (2):
- Gstm1 : no association, ISO PMID:24465778; ISO PMID:24903797
- Polg : no association, IAGP PMID:30255931

Further genes annotated to more specific terms (2):
Hmgcr, Lpar1

Disease: Chemical and Drug Induced Liver Injury
A spectrum of clinical liver diseases ranging from mild biochemical abnormalities to ACUTE LIVER FAILURE, caused by drugs, drug metabolites, herbal and dietary supplements and chemicals from the environment.
Identifier: DOID:9007383
Synonyms: Chemically Induced Liver Toxicity; Drug Induced Acute Liver Injury; Drug Induced Liver Disease; Drug Induced Liver Injury; hepatotoxicity; Toxic Hepatitis
Parent terms: is a Poisoning; is a Drug-Related Side Effects and Adverse Reactions; is a Liver Injury
Child terms with annotated genes: drug-induced hepatitis (5); Halothane Hepatitis (1)
